# interleukin-1-mediated signaling pathway

Organism: Bos taurus
Source: Gene Ontology annotations
Aspect: biological process
Evidence codes: IBA biological aspect of ancestor; IEA electronic annotation

The series of molecular signals initiated by interleukin-1 binding to its receptor on the surface of a target cell, and ending with the regulation of a downstream cellular process, e.g. transcription.

Genes annotated directly (3):
- IL1R1 (interleukin 1 receptor type 1): involved in, IBA; IEA
- IRAK2 (interleukin 1 receptor associated kinase 2): involved in, IBA
- IRAK1 (interleukin 1 receptor associated kinase 1): involved in, IEA; IBA

Genes annotated directly: involved in, IEA (11):
IL1B, IL1RAP, IL36R, IRAK3, IRAK4, MAPK3, RELA, RPS6KA4, ST18, TNIP2, TRAF6

Identifier: GO:0070498
Synonyms: IL-1-mediated signaling pathway; interleukin-1-mediated signalling pathway
Parent terms: is a cytokine-mediated signaling pathway; part of cellular response to interleukin-1
